Relations of Homo sapiens MAML2 in MSigDB transcription factor motif sets, through Pathway Commons

MAML2 has its expression controlled by FOXJ1; FOXO4; HMGA1; IRF1; MAZ; MEIS1; MSX1; PAX2; REL; RELA; SP1; SRY.